Ossification of Posterior Longitudinal Ligament
Homo sapiens, Rat Genome Database disease ontology annotations

A calcification of the posterior longitudinal ligament of the spinal column, usually at the level of the cervical spine. It is often associated with anterior ankylosing hyperostosis.

Identifier: DOID:9003781
Synonyms: Calcification of Posterior Longitudinal Ligament; Posterior Longitudinal Ligament Calcification; Posterior Longitudinal Ligament Ossification
Parent terms: is a spinal disease; is a Heterotopic Ossification
Child terms with annotated genes: ossification of the posterior longitudinal ligament of spine (2)
Evidence codes: IAGP association of genotype and phenotype

Genes annotated directly (1):
- ENPP1 (ectonucleotide pyrophosphatase/phosphodiesterase 1): IAGP PMID:10453738

Further genes annotated to more specific terms (1):
BMP4
